negative regulation of Kit signaling pathway
Homo sapiens, Gene Ontology annotations

Any process that stops, prevents or reduces the frequency, rate or extent of Kit signaling pathway.

Identifier: GO:1900235
Synonyms: down regulation of Kit signaling pathway; down regulation of stem cell factor receptor signaling pathway; down regulation of stem cell factor signaling pathway; down-regulation of Kit signaling pathway; down-regulation of stem cell factor receptor signaling pathway; down-regulation of stem cell factor signaling pathway
Parent terms: is a negative regulation of cytokine-mediated signaling pathway; is a regulation of Kit signaling pathway
Regulates: negatively regulates Kit signaling pathway
Aspect: biological process
Evidence codes: IEA electronic annotation; ISS sequence or structural similarity

Genes annotated directly (1):
- SH2B3 (SH2B adaptor protein 3): involved in, ISS; IEA
